Organism: Mus musculus
Source: DIANA-TarBase v9

Targets supported by HITS-CLIP (7):
- Cyfip2 (cytoplasmic FMR1 interacting protein 2)
- Washc1 (WASH complex subunit 1)
- Chsy3 (chondroitin sulfate synthase 3)
- Pcnx3 (pecanex homolog 3)
- Tmcc1 (transmembrane and coiled coil domains 1)
- Dnmbp (dynamin binding protein)
- Gltp (glycolipid transfer protein)

microRNA: mmu-miR-3087-5p
